Organism: Homo sapiens
Source: Enrichr library PFOCR Pathways 2023
Set type: genes read from a pathway figure of a published paper
Resource: https://pfocr.wikipathways.org/

Genes (56):
- PON1 (paraoxonase 1)
- ETFA (electron transfer flavoprotein subunit alpha)
- UQCRH (ubiquinol-cytochrome c reductase hinge protein)
- SLC4A4 (solute carrier family 4 member 4)
- AKAP1 (A-kinase anchoring protein 1)
- AK1 (adenylate kinase 1)
- MPC2 (mitochondrial pyruvate carrier 2)
- IDH3B (isocitrate dehydrogenase (NAD(+)) 3 non-catalytic subunit beta)
- PEX11A (peroxisomal biogenesis factor 11 alpha)
- ACADM (acyl-CoA dehydrogenase medium chain)
- IDH3A (isocitrate dehydrogenase (NAD(+)) 3 catalytic subunit alpha)
- ALB (albumin)
- CA4 (carbonic anhydrase 4)
- RMND1 (required for meiotic nuclear division 1 homolog)
- SERPINA1A
- APOA1 (apolipoprotein A1)
- SERPINA1B
- AFM (afamin)
- GPLD1 (glycosylphosphatidylinositol specific phospholipase D1)
- SAA2 (serum amyloid A2)
- PGAM2 (phosphoglycerate mutase 2)
- NDUFA1 (NADH:ubiquinone oxidoreductase subunit A1)
- SCARB1 (scavenger receptor class B member 1)
- EHHADH (enoyl-CoA hydratase and 3-hydroxyacyl CoA dehydrogenase)
- FGL1 (fibrinogen like 1)
- SERPINA1E
- CD36 (CD36 molecule (CD36 blood group))
- GPD2 (glycerol-3-phosphate dehydrogenase 2)
- SAA1 (serum amyloid A1)
- PXDN (peroxidasin)
- ENAH (ENAH actin regulator)
- MT-CYB (mitochondrially encoded cytochrome b)
- ACACB (acetyl-CoA carboxylase beta)
- MT-ND3 (mitochondrially encoded NADH dehydrogenase 3)
- EVL (Enah/Vasp-like)
- CKM (creatine kinase, M-type)
- LETM1 (leucine zipper and EF-hand containing transmembrane protein 1)
- GAPDH-PS15
- SERPINA1C
- UQCRC1 (ubiquinol-cytochrome c reductase core protein 1)
- SERPINA1D
- NDUFC2 (NADH:ubiquinone oxidoreductase subunit C2)
- ACADVL (acyl-CoA dehydrogenase very long chain)
- GAPDH (glyceraldehyde-3-phosphate dehydrogenase)
- TTR (transthyretin)
- VPS26C (VPS26 endosomal protein sorting factor C)
- SERPINA1 (serpin family A member 1)
- NDUFA13 (NADH:ubiquinone oxidoreductase subunit A13)
- UQCRHL (ubiquinol-cytochrome c reductase hinge protein like)
- ABCB6 (ATP binding cassette subfamily B member 6 (LAN blood group))
- ETFB (electron transfer flavoprotein subunit beta)
- TGFBI (transforming growth factor beta induced)
- HADHA (hydroxyacyl-CoA dehydrogenase trifunctional multienzyme complex subunit alpha)
- OPA1 (OPA1 mitochondrial dynamin like GTPase)
- MT-CO2 (mitochondrially encoded cytochrome c oxidase II)
- APOE (apolipoprotein E)

Gene list: PMC7284929 F7
Study: PMC7284929
